Pyle disease
Homo sapiens, Orphanet rare diseases and associated genes

A rare bone dysplasia characterized by long bones with wide and expanded metaphyses, thin cortical bone and bone fragility. The metaphyseal widening and undermodeling extends well into the diaphysis and causes in the distal femur the typical ''Erlenmeyer flask'' or ''paddle'' appearance. Bone undermodeling is also seen in the tubular bones of the hands where there is lack of diaphyseal constriction. Common clinical features include genua valga, big clavicles and dental anomalies. Mild hyperostosis of the skull and mild platyspondyly can also be observed on radiographs.

Identifier: ORPHA:3005
Parent terms: is a Primary bone dysplasia with increased bone density

Associated genes (1):
- SFRP4 (secreted frizzled related protein 4): disease-causing germline mutation(s) (loss of function), PMID:27355534
